Organism: Homo sapiens
Source: Enrichr library DepMap WG CRISPR Screens Broad CellLines 2019
Set type: genes whose CRISPR knockout reduces the fitness of a cancer cell line
Resource: https://depmap.org/

Genes (398):
AAAS, ABHD17A, ACSF2, ACTG1, ACTR3, ACTR5, ADAR, ADAT3, AGO1, AGO2, AHCYL1, ALG12, ALG6, ALG8, ALG9, AMD1, ANKRD11, ANKRD52, APC, ARHGEF5, ARID3A, ARL8B, ARMC5, ARMC6, ASB7,
ASNS, ASS1, ATP2C1, ATXN10, ATXN7L3, B4GALT3, BAZ1B, BBLN, BICDL2, BPNT1, BRAT1, BRD8, C17orf58, C19orf25, C19orf67, C1orf74, C1QTNF1, C3orf38, C8orf33, CA5A, CAMLG, CBFB, CCDC106, CCDC137, CCDC144A,
CCND3, CCP110, CD2BP2, CDK10, CDK12, CENPF, CENPP, CHAD, CKAP2, CLDN6, CLPS, CNEP1R1, CNIH1, CNOT11, COMMD2, COMMD3, COMT, COP1, COPS9, CPD, CR1L, CRAMP1, CRIPT, CRK, CSH2,
CTAGE9, CTBP2, CTDNEP1, CTU1, CYB5R4, CYFIP1, DAXX, DAZAP1, DDI2, DDX31, DERL2, DHX29, DIDO1, DLG5, DNAJB6, DNMT1, DOCK7, DOLPP1, DPF2, DPM1, DPM3, DSCC1, EAF1, EAPP, EGLN1,
EGLN2, EIF4EBP1, EIPR1, ELMO2, ELP4, EPC1, EPC2, ERCC4, EXT1, EXT2, FAAP100, FAAP20, FAAP24, FAM174C, FANCF, FANCM, FEM1A, FNDC10, FOSL1, FOXC2, FRG1, FSAF1, FTH1, FUBP1, FURIN,
GAB1, GABPB1, GATAD2A, GCFC2, GDI2, GEMIN2, GET4, GIGYF1, GLIS2, GNPNAT1, GOLGA2, GOLGA6L10, GOLGA8N, GON4L, GPC2, GPHRA, GPI, GPR61, GTF2F1, GTF2H2, GTF2H5, H2BC10, H2BC15, HAPLN2, HCFC1R1,
HEATR3, HJV, HOMER3, HRAS, HSD11B1L, HSD11B2, HSPA13, ICMT, IER3IP1, ILK, IMPDH1, INO80B, INPP5K, INS, IRF1, ISYNA1, ITGAV, JAG1, JUN, KCNK4, KCTD10, KDSR, KHDRBS1, KIF18B, KIF20A,
KIF2C, KLF16, KLHDC4, KLHL7, KMT2A, KNTC1, KRAS, KRT17, KRTAP9-2, LAMTOR1, LARP1, LDB1, LENG1, LIN52, LIN54, LMNA, LRRC37A, LTBP3, LUC7L2, MAP2K7, MATCAP1, MBD3L2, MCM10, MCRS1, MDM2,
MDM4, MED31, MEMO1, MEN1, MET, MINDY1, MMP25, MON2, MORC2, MPDU1, MSL1, MSRB1, MT1G, MUS81, MYCBP, MZF1, NAA40, NAXE, NBPF6, NCOA4, NEMF, NFE2L2, NGLY1, NISCH, NLRP13,
NPIPB5, NPM3, NSMCE4A, NSUN5, NUDT16L1, NUP50, ODR4, OGA, OGFOD1, OPA1, OR1E2, OR4N2, OR8A1, OST4, PABIR1, PAGR1, PAQR4, PARVA, PAXIP1, PDCD6IP, PDCL, PDGFRA, PDK2, PEF1, PER2,
PFDN4, PGLS, PGPEP1, PHF23, PKN2, POC1A, POLE3, POLE4, POLQ, PPHLN1, PPIAL4D, PPIAL4G, PPP1R14B, PPP2R2A, PRAMEF17, PRAMEF5, PSAT1, PSME3, PTGES3, PTMA, PTTG1, PXN, QRICH1, RAB18, RAB26,
RAB35, RAC3, RANBP1, RANBP3, RBIS, RBM12B, RBM34, RBSN, RFFL, RHPN1, RIF1, RNASEH2A, RNF103, RNF123, RPIA, RPL22L1, RPP25L, RRAGA, RSAD1, RSPH10B2, SAA1, SAFB, SAMD4B, SCAF4, SEC23IP,
SEPHS1, SERP1, SET, SHOC2, SLC25A25, SLC2A1, SLC35B2, SLC35E2A, SLX9, SMG8, SMURF1, SNRPB2, SOS1, SOX10, SOX9, SPDYE1, SPG21, SREBF1, SREK1, SSBP4, STN1, STRA13, STUB1, SUCO, SUDS3,
SURF4, SYT15, SYVN1, TAF6L, TBC1D20, TBC1D5, TBL1XR1, TBP, TEAD1, TEPSIN, TFAP4, TIPARP, TIPRL, TLCD1, TM2D2, TM2D3, TMCO6, TMEM127, TMEM97, TNFRSF12A, TNPO1, TRAPPC2L, TRIM49C, TTC14, TUBA4A,
TUBD1, TVP23C, TWF1, TYMS, UBALD1, UBE2C, UBE2G2, UBE2J1, UBIAD1, UCHL5, UFSP2, UGCG, UPF3A, USE1, USP17L12, USP17L5, VCL, VDAC1, VPS45, VPS4A, VPS54, VPS72, WASHC3, WASHC4, WASHC5,
WDR83OS, WDR86, WDR89, WWTR1, XYLT2, YJEFN3, YWHAZ, ZBTB7A, ZC3H11A, ZDHHC16, ZDHHC7, ZNF100, ZNF133, ZNF169, ZNF24, ZNF335, ZNF511, ZNF622, ZNF789, ZNRD2, ZSCAN10, ZSWIM7, ZSWIM8

Gene list: U-343MG
